Organism: Homo sapiens
Source: Harmonizome dataset HMDB Metabolites of Enzymes
Set type: metabolite
Association: protein-metabolite associations by manual literature curation
Measurement: association by literature curation

Genes (34):
- PNPLA4 (patatin like domain 4, phospholipase and triacylglycerol lipase)
- CPT2 (carnitine palmitoyltransferase 2)
- LIPF (lipase F, gastric type)
- CES1 (carboxylesterase 1)
- P4HB (prolyl 4-hydroxylase subunit beta)
- PNPLA3 (patatin like domain 3, 1-acylglycerol-3-phosphate O-acyltransferase)
- PNLIPRP1 (pancreatic lipase related protein 1)
- CPT1A (carnitine palmitoyltransferase 1A)
- LPL (lipoprotein lipase)
- SLC27A1 (solute carrier family 27 member 1)
- CD36 (CD36 molecule (CD36 blood group))
- MTTP (microsomal triglyceride transfer protein)
- APOA4 (apolipoprotein A4)
- APOA5 (apolipoprotein A5)
- CEL (carboxyl ester lipase)
- LIPC (lipase C, hepatic type)
- MOGAT1 (monoacylglycerol O-acyltransferase 1)
- LIPE (lipase E, hormone sensitive type)
- DGAT2 (diacylglycerol O-acyltransferase 2)
- MGLL (monoglyceride lipase)
- MOGAT3 (monoacylglycerol O-acyltransferase 3)
- PNLIPRP2 (pancreatic lipase related protein 2 (gene/pseudogene))
- PNLIP (pancreatic lipase)
- APOC3 (apolipoprotein C3)
- LIPA (lipase A, lysosomal acid type)
- CPT1B (carnitine palmitoyltransferase 1B)
- CETP (cholesteryl ester transfer protein)
- LIPG (lipase G, endothelial type)
- APOA1 (apolipoprotein A1)
- APOB (apolipoprotein B)
- APOE (apolipoprotein E)
- PLB1 (phospholipase B1)
- MOGAT2 (monoacylglycerol O-acyltransferase 2)
- DGAT1 (diacylglycerol O-acyltransferase 1)

Gene set: TG(22:5(4Z,7Z,10Z,13Z,16Z)/20:3(5Z,8Z,11Z)/20:5(5Z,8Z,11Z,14Z,17Z))
Link: http://www.hmdb.ca/metabolites/HMDB55009
